Organism: Drosophila melanogaster
Source: Alliance of Genome Resources curated wild-type expression

Genes expressed here (1):
- tll (tailless): (embryonic stage 11, in situ reporter) PMID:12835380

Structure: Ppd4 neuroblast
Neuroblast 4 of the posterior dorsal protocerebrum.
Identifier: FBbt:00005930
Parent terms: is a dorsal posterior protocerebral neuroblast
